phosphatidylinositol binding (GO:0035091)
Caenorhabditis elegans, WormEnrichr library GO Molecular Function GeneRIF Predicted zscore

Set type: genes predicted for the term from their co-expression with genes already linked to it

Genes (200):
aakg-1, aakg-4, adm-2, aex-3, akap-1, B0511.12, B0546.3, bar-1, bris-1, btbd-10, C24A8.6, C33E10.4, C34B4.2, C34F6.10, C36B1.9, C44H9.5, camt-1, cdh-1, cdk-12, cebp-1, ced-1, cest-26, ckr-2, clp-4, crim-1,
cyld-1, D2030.2, daf-2, daf-4, daf-5, daf-8, dgk-4, dgk-5, dip-2, dkf-2, dyn-1, eat-6, egl-10, egl-4, egl-8, epg-5, etr-1, F26F12.3, F28C1.3, F32B5.6, F46G10.2, F53C11.5, F56C9.10, fbxl-1, fnip-2,
frm-1, frm-10, frm-7, frpr-19, gap-1, gap-3, gck-4, gcy-28, gem-1, gldi-2, glt-4, gpcp-1, grk-2, hda-4, hecd-1, hgap-2, hif-1, hpo-11, hum-1, ikke-1, ilcr-1, ipla-2, ist-1, jip-1, K02A6.3,
K05F1.6, K09F6.10, K09F6.9, K10C3.4, kcc-2, klp-4, lat-1, let-765, lfi-1, lin-14, lin-45, lin-59, lip-1, lst-6, M01H9.3, M02E1.1, magi-1, mca-3, mef-2, mgl-2, mig-38, mnk-1, mpz-1, mtm-10, nca-2,
ncr-1, nhl-2, nhr-5, nhr-6, nhr-88, nhx-4, nog-1, nrx-1, nte-1, nxf-1, olrn-1, pad-1, par-1, pde-2, pde-3, pezo-1, phkb-1, piki-1, pitr-1, pkc-1, plc-1, pld-1, plx-1, pod-2, ppk-3,
prk-1, ptc-1, ptp-3, qui-1, R02F2.1, R04E5.8, rabx-5, rbc-1, rbc-2, rbf-1, ret-1, rpi-2, rpm-1, rrf-2, sax-7, scav-2, scpr-1, scrm-1, ser-3, skn-1, sma-10, sma-9, smg-1, snf-6, ssl-1,
T04C9.1, T28B11.1, T28F3.5, tag-77, tat-1, tax-6, tbc-14, tftc-1, toe-4, tol-1, tps-1, trk-1, trpp-8, tub-2, twk-2, ubc-8, unc-11, unc-13, unc-14, unc-16, unc-2, unc-26, unc-33, unc-34, unc-51,
unc-53, unc-73, unc-79, unk-1, vab-1, vhp-1, vps-11, vps-50, W09D10.4, wdfy-3, xbx-5, Y105C5A.15, Y17G7B.21, Y32H12A.8, Y43F8C.3, Y50D7A.8, Y54G2A.26, Y57G11C.18, Y71G10AR.4, Y75B8A.13, zfh-2, zfp-1, ZK688.5, zoo-1, ztf-17
